NF-kappaB binding
Bos taurus, Gene Ontology annotations

Binding to NF-kappaB, a transcription factor for eukaryotic RNA polymerase II promoters.

Identifier: GO:0051059
Parent terms: is a RNA polymerase II-specific DNA-binding transcription factor binding
Aspect: molecular function
Evidence codes: IBA biological aspect of ancestor; IEA electronic annotation; ISS sequence or structural similarity

Genes annotated directly (3):
- RNF25 (ring finger protein 25): enables, IEA; ISS
- COMMD6 (COMM domain containing 6): enables, IBA; IEA
- COMMD7 (COMM domain containing 7): enables, IBA

Genes annotated directly: enables, IEA (16):
CDK5RAP3 CDKN2A EP300 FAF1 GSK3B HDAC1 HDAC2 HDAC3 HIF1AN MTDH NOTCH2 PDCD11 PSMA6 RELA TAF4B TP53BP2
